RNA polymerase I complex
Homo sapiens, Harmonizome dataset GO Cellular Component Annotations 2023

RNA polymerase I, one of three nuclear DNA-directed RNA polymerases found in all eukaryotes, is a multisubunit complex; typically it produces rRNAs. Two large subunits comprise the most conserved portion including the catalytic site and share similarity with other eukaryotic and bacterial multisubunit RNA polymerases. The remainder of the complex is composed of smaller subunits (generally ten or more), some of which are also found in RNA polymerase III and others of which are also found in RNA polymerases II and III. Although the core is competent to mediate ribonucleic acid synthesis, it requires additional factors to select the appropriate template. (Gene Ontology, GO_0005736)

Link: http://amigo.geneontology.org/amigo/term/GO:0005736
Set type: cellular component
Association: gene-cellular component associations from curated gene annotations
Measurement: association by literature curation

Genes (13):
POLR1C, POLR2K, POLR2H, POLR2L, POLR1A, POLR2E, POLR1B, POLR1D, POLR1E, POLR1G, POLR1F, POLR2F, POLR1H
